COMPOUND 9
Homo sapiens, DSigDB

Evidence: text mining of abstracts

Genes named with it (2):
- CDT1 (chromatin licensing and DNA replication factor 1): PMID 21229979, 22743241, 22743241, 22039929, 22039929
- SLC52A2 (solute carrier family 52 member 2): PMID 21356569, 20219372, 23581745, 23376248, 22943413, 20025292
